Organism: Danio rerio
Source: FishEnrichr library WikiPathways 2018
Set type: genes taking part in a curated pathway

Genes (91):
akt2 cap1 cbl cblb cblc cyth3a egr1 eif4ea elk1 fosab foxo1b foxo3b grb10a grb2a gsk3ab gsk3ba gyg1a gys1 gys2 igf1ra ikbkb insrb irs1 irs2a jun
kif3a kif5bb map2k1 map2k5 map3k1 map3k14a map3k2 map3k3 map3k4 map3k5 map3k7 map3k8 map3k9 map4k5 map4k6 mapk1 mapk10 mapk11 mapk12b mapk13 mapk14a mapk3 mapk4 mapk6 mapk7
mapk8a mapk9 mink1 myo1cb pdpk1a pik3c2a pik3c2g pik3ca pik3cb pik3cd pik3cg pik3r1 ppp1r3ab prkaa1 prkcab prkcbb prkcdb prkcz ptenb ptpn11a rab4a rac2 rapgef1a rhoj rhoq
rps6ka2 rps6ka4 rps6ka5 rps6kal rps6kb1a shc1 shc2 shc3 slc2a1b snap23.1 snap25b srfa tbc1d4 trib3 vamp2 xbp1

Set: Insulin Signaling WP1313
